# BI-3406

Organism: Homo sapiens
Source: Probes & Drugs

Targets (9):
- CYP2D6 (cytochrome P450 family 2 subfamily D member 6 (gene/pseudogene)): biochemical pActivity 4.85
- CYP2C8 (cytochrome P450 family 2 subfamily C member 8): biochemical pActivity 4.77
- CYP3A4 (cytochrome P450 family 3 subfamily A member 4): biochemical pActivity 4.62
- CYP2C19 (cytochrome P450 family 2 subfamily C member 19): biochemical pActivity 4.39
- CRBN (cereblon): biochemical pActivity 5.17
- KRAS (KRas proto-oncogene, GTPase): biochemical pActivity 8.3; cellular pActivity 7.62
- CYP2C9 (cytochrome P450 family 2 subfamily C member 9): biochemical pActivity 4.92
- SOS1 (SOS Ras/Rac guanine nucleotide exchange factor 1): binding agent, inhibitor; biochemical pActivity 8.01; cellular pActivity 7.52
- KCNH2 (potassium voltage-gated channel subfamily H member 2): cellular pActivity 5.85
